microRNA set: GO0071786 endoplasmic reticulum tubular network organization
Species: Mus musculus
Database: miEAA, miRWalk GO mature

microRNAs (11):
mmu-miR-124-3p, mmu-miR-149-5p, mmu-miR-15a-5p, mmu-miR-17-5p, mmu-miR-181a-5p, mmu-miR-223-3p, mmu-miR-24-3p, mmu-miR-324-3p, mmu-miR-340-5p, mmu-miR-758-3p, mmu-miR-9-5p
